FGF5 (Homo sapiens): relations recorded in curated interaction databases

FGF5 interacts with EGF (IntAct/BioGRID) [PMID 25241761]; FGFR1 (DIP/BioGRID/HPRD) [PMID 8386828, 18199118]; FGFR2 (IntAct/BioGRID/HPRD) [PMID 11876253, 18199118, 25241761]; FGFR3 (DIP/HPRD) [PMID 8663044, 9045692]; FGFR4 (IntAct/BioGRID/HPRD) [PMID 8663044, 25241761]; MAPK1 (IntAct/BioGRID) [PMID 25241761]; PTX3 (BioGRID) [PMID 25912421].